# GATA2_G1E_mm9_3

Organism: Mus musculus (genes given as human orthologs)
Source: Harmonizome dataset ENCODE Transcription Factor Binding Site Profiles
Set type: transcription factor binding site profile
Association: gene-transcription factor binding site profile associations by binding of transcription factor near transcription start site of gene in cell line
Measurement: transcription factor DNA-binding by ChIP-seq

Genes (472):
ILF3, ST8SIA4, ZNF830, GPX1, SLC25A23, ADGRF2P, CRB3, DIDO1, CATSPER1, KLRB1, INTS9, E2F4, TSPYL3, CEP55, ACTRT2, H3C8, SCN4B, TSPOAP1, NFIC, IGF2-AS, WNK4, STK40, NFIX, DNAJC16, WSB1,
MAPK15, CDX1, PCGF1, TSPO2, RBBP6, THPO, KCTD14, SNCA, ZNF385A, DLGAP3, UGGT1, FBL, PTPRN2, ANO8, KRTAP10-7, TEDC1, FAM117B, PRX, LY6D, TRIM47, RRP15, APBB1IP, LIFR, EFTUD2, LSM4,
AGBL1, THAP6, MAVS, H3C2, HASPIN, BCCIP, HERC1, PKD2L2, NT5C3A, DNPEP, SLC38A10, LZTS2, BTG2, ANKRD33, EXOC3L4, CCT6B, ZNF316, GDF9, STUM, FRRS1, NDUFB7, ARSA, SPTA1, POLE, RRS1,
MIR215, EIF2AK1, RAC2, ELP5, CA4, HMBOX1, ZDHHC24, OR1D2, ANKRD61, ZNF207, MTCH1, SAP30, RGS13, CDCA3, C12orf57, RPS6KL1, B9D2, FAM227B, H2AC4, LPIN1, WFIKKN1, SIGLEC15, CORO7, SUPT7L, ZDHHC22,
FBXW10, GAL3ST1, UQCC3, RALA, CSK, CXCL14, SNTG1, ETNK2, KEL, KIF2C, TPH1, CCN2, PPP2R1B, RPP25, SCARA5, CCNT1, ARMC9, NCKAP5L, EMILIN2, GTF2H4, USP5, ZRSR2P1, CALR, COX6A1, PLK5,
NCLN, ART4, SLC4A1AP, UQCRQ, UBXN1, CTDNEP1, ELOA, RPL19, RETREG2, SQSTM1, GGA1, KRT84, ZNRF4, AK8, NIBAN1, IFNGR2, GOT2, IRF9, TTLL11, CHRND, UBLCP1, KCNE3, CISH, RASAL1, NPC2,
RPS26, DDOST, COL1A2, EML3, SLC4A11, IL9R, PHYKPL, IPO9, ARHGEF15, PDCD4, EIF3D, KCNK9, CCRL2, GPBAR1, NOCT, INSR, KHDC4, PTPN6, TEDC2, RBM39, ACSL4, FOXJ1, JAML, PLEKHA4, PSPN,
MFSD2B, COX6A2, H2BC11, TXNRD2, MYMK, STIL, ATPAF2, TXNIP, DNAAF19, SP140, SPTY2D1, GATA1, SLC10A1, RNF182, PTPN7, BCL2, JUP, TSPAN9, BGLAP, IL13, ATOSB, PDCD2L, TMEM59L, HMGB1, MIR671,
SMIM3, DCTN6, PROKR1, MFSD1, FGF2, IL4, ZBTB7A, BRMS1L, ASCL1, POMT1, AKAP8, WDR20, TAB3, CRLF3, CLTC, CTSE, DNAAF10, LAMP1, TRIM10, SETD2, TSPAN32, JADE1, PPP1R15A, HINT1, ANKMY2,
CDK5R1, CIZ1, TLCD4, TCF3, H2AC11, RMDN3, KIF3A, RBM27, SLC43A3, COMTD1, AMMECR1L, WNT10A, SENP7, TACR1, HLA-A, LDLRAD1, H3C1, NXPE2, ATP6V0B, AP1M1, PHETA2, ITSN1, ISCA2, TRMT61A, ZNF414,
CNPPD1, ADHFE1, DDX41, GID4, CAB39, HLA-DMB, CLDN6, NPRL3, SLC16A10, MUM1, SSPN, MBD1, ARV1, PDE8B, RSBN1L, HYAL3, MFAP5, NEAT1, STK11, DLL4, IZUMO1, C19orf12, KLK3, H2BC13, SNORD37,
BZW2, MAPK6, SLC33A1, GNA15, NAAA, SLC46A2, VPS53, LRTM2, PABPC4, FBF1, PCK2, ZNHIT2, OTOP3, UQCC4, MARCHF8, MTMR7, XRCC6, SH3PXD2B, PI16, LAPTM5, FAM107A, LYL1, ALPK3, EIF4EBP2, ZSCAN10,
HSPA1L, PNO1, RBBP4, EPOR, H4C9, INKA1, RAB8B, CASP9, BEND6, ZMYM6, TMEM131, PIWIL4, CDK14, ADK, PAWR, MC1R, RLN3, BCL9L, VAV1, DNAJB8, E2F1, TACO1, UFSP1, GLIS3, PTGER1,
BTNL2, FBLL1, ACHE, H4C16, ZNF821, BEAN1, MCRS1, LONP2, CCDC74A, SHISA9, CPOX, PLEKHD1, NTNG2, PLXND1, CRYZL1, SLC26A11, DIAPH3, KLF1, LCMT1, TEF, C2CD4D, USP48, LOC648044, SPG21, FMO3,
CACNG5, ADGRE5, CHST11, SPI1, OR10G9, CSPG4, ASIC4, MRPL15, PIP5K1B, COMT, WFIKKN2, CIPC, UCP2, REC8, MROH2A, EEF2, HSPA1A, IGF2, CLEC14A, ZGLP1, SPRED3, GCDH, IFT20, PPOX, TEFM,
PANK4, PGA5, IL2RB, TREM2, H4C12, CGREF1, MB, ZNF205, GUCD1, SAMSN1, GSE1, TNFAIP1, FECH, TNFAIP2, KCTD17, APEH, CNOT11, SERPINA1, SMC1B, HSCB, MOK, LACTB2, LRMDA, TPPP3, H4C1,
BAZ1A, SCRT1, SMAD5, RMC1, RPS29, SGF29, CELSR3, ACTN3, TSLIG1, CNN1, DVL2, CLCN4, DDX39A, SORBS2, GPR146, MYO15A, LGALS4, UNC13A, HMGXB4, SGSH, SRGAP2, BTBD7, SERPINA9, ATIC, FPGS,
F2, TTC13, FBXO24, KRTAP10-10, CNFN, NLK, CHEK2, ELF5, PTMS, SHISA5, ALPI, NELL2, DESI1, EIF1, H2AC13, MGAT4B, KPTN, RIPK2, RNASET2, H3C10, TMOD3, PIK3R1, RORC, PIK3R2, TRIM9,
CYP26A1, WHAMM, RIMS1, ADPGK, PXMP2, TBC1D30, CNOT4, GFPT1, TMEM86B, AP3M1, COQ8A, PTPRVP, FLT3LG, IGSF6, SPATA16, ROM1, EPB42, CEACAM3, UROS, RIBC2, MMP11, SLC4A1
